Organism: Bos taurus
Source: Gene Ontology annotations
Aspect: biological process
Evidence codes: IEA electronic annotation

Genes annotated directly (1):
- CLDN3 (claudin 3): involved in, IEA

GO term: establishment of endothelial blood-brain barrier
Establishment of the endothelial barrier between the blood and the brain. The endothelial cells in the brain capillaries are packed tightly together preventing the passage of most molecules from the blood into the brain. Only lipid soluble molecules or those that are actively transported can pass through the blood-brain barrier.
Identifier: GO:0014045
Synonyms: establishment of endothelial BBB; establishment of endothelial blood/brain barrier
Parent terms: is a establishment of blood-brain barrier; is a establishment of endothelial barrier
